Disease: peeling skin syndrome 5
Species: Caenorhabditis elegans
Database: Alliance of Genome Resources disease annotations
Description: A peeling skin syndrome that has material basis in homozygous mutation in the SERPINB8 gene on chromosome 18q22.1.
Identifier: DOID:0070524
Synonyms: PSS5; SERPINB8-RELATED CONDITION
Parent terms: is a peeling skin syndrome
Evidence codes: IEA electronic annotation

Associated genes (1):
- srp-8 (Serpin domain-containing protein): implicated via orthology, IEA based on SERPINB8 (Hsa)
